abolished protein degradation during meiosis
Schizosaccharomyces pombe, PomBase single-locus phenotype annotations

A cellular process phenotype in which the degradation a protein which is normally degraded during meiosis does not occur. Protein degradation, also known as protein catabolism, is any metabolic process that results in the destruction of the native, active configuration of a protein, with or without the hydrolysis of peptide bonds.

Identifier: FYPO:0008404
Parent terms: is a abnormal protein degradation

Genes whose perturbation gives this phenotype (1):
- dma1 (mitotic spindle checkpoint ubiquitin ligase Dma1): dma1delta (deletion, Western blot assay) PMID:24838944; dma1-I194A (amino_acid_mutation, Not assayed or wild type, Western blot assay) PMID:24838944
